Organism: Homo sapiens
Source: Enrichr library DisGeNET
Set type: genes associated with a disease
Resource: https://www.disgenet.org

Genes (9):
- ATP6V0A2 (ATPase H+ transporting V0 subunit a2)
- ASXL1 (ASXL transcriptional regulator 1)
- COG4 (component of oligomeric golgi complex 4)
- ATP6V1A (ATPase H+ transporting V1 subunit A)
- AFF4 (ALF transcription elongation factor 4)
- ATP6V1E1 (ATPase H+ transporting V1 subunit E1)
- VPS13B (vacuolar protein sorting 13 homolog B)
- SMC3 (structural maintenance of chromosomes 3)
- KLHL7 (kelch like family member 7)

Gene set: Thick hair
